# spinocerebellar ataxia 4

Organism: Rattus norvegicus
Source: Alliance of Genome Resources disease annotations
Evidence codes: IEA electronic annotation

An autosomal dominant cerebellar ataxia that is characterized by progressive ataxia, dysarthria and peripheral neuropathy that has material basis in heterozygous trinucleotide repeat expansion (GGCn) in the ZFHX3 gene on chromosome 16q22.

Associated genes (3):
- Zfhx2 (zinc finger homeobox 2): implicated via orthology, IEA based on zfh2 (Dme)
- Zfhx3 (zinc finger homeobox 3): implicated via orthology, IEA based on ZFHX3 (Hsa), zfh2 (Dme)
- Zfhx4 (zinc finger homeobox 4): implicated via orthology, IEA based on zfh2 (Dme)

Identifier: DOID:0050957
Synonyms: SCA4; spinocerebellar ataxia, autosomal dominant, with sensory axonal neuropathy; spinocerebellar ataxia type 4
Parent terms: is a autosomal dominant cerebellar ataxia
